Organism: Mus musculus
Source: miEAA, GO Annotations indirect mature

microRNAs (37):
mmu-miR-144-3p, mmu-miR-148a-3p, mmu-miR-152-3p, mmu-miR-17-5p, mmu-miR-18a-5p, mmu-miR-19a-3p, mmu-miR-19b-3p, mmu-miR-205-5p, mmu-miR-20a-5p, mmu-miR-214-3p, mmu-miR-216a-5p, mmu-miR-217-5p, mmu-miR-21a-5p, mmu-miR-23a-5p, mmu-miR-26a-5p, mmu-miR-26b-5p, mmu-miR-301a-3p, mmu-miR-335-3p, mmu-miR-344d-3p, mmu-miR-344e-3p, mmu-miR-3473a, mmu-miR-365-3p, mmu-miR-369-3p, mmu-miR-374b-5p, mmu-miR-410-3p,
mmu-miR-466f-5p, mmu-miR-466h-5p, mmu-miR-466j, mmu-miR-466m-5p, mmu-miR-466q, mmu-miR-486a-5p, mmu-miR-494-3p, mmu-miR-499-5p, mmu-miR-568, mmu-miR-669m-5p, mmu-miR-687, mmu-miR-696

microRNA set: phosphatidylinositol-3,4-bisphosphate 3-phosphatase activity (GO:0051800)
